spinal nerve
Danio rerio, FishEnrichr library Phenotype GeneRIF Predicted zscore

Set type: genes predicted for the term from their co-expression with genes already linked to it

Genes (54):
abrab adgrg1 aicda avpr1ab cc2d2a cdx1b ctsk cxcl11.1 cxcl8a cyp21a2 dnaaf11 draxina egfra emx3 fgf1a fosl2 foxo1a galr2b gcgrb gdnfa gpr132b hsp70.3 hsp90aa1.2 il1b il6
il6st kcnip3b ldb2a mef2cb mtf1 mul2 nes notum2 nr5a1a opn4xb p2rx3a pdgfrb pmaip1 pth4 reep6 rxfp1 scube1 sim1a smad3a smad7 smad9 spred2b tfpi2 tnfb tnfrsf1a
tnni1a upk3b wnt2ba zdhhc16a
